Organism: Homo sapiens
Source: Enrichr library Elsevier Pathway Collection
Set type: genes taking part in a curated pathway
Resource: http://www.transgene.ru/disease-pathways/

Genes (15):
GUCA1B SLC24A1 GUCA1A PDE6A PDE6B CNGA1 GUCY2F PDE6G CNGB1 RGS9BP SAG GUCY2D RHO RGS9 GRK1

Gene list: RHO Signaling (Light Signal Termination and Photoreceptor Recovery)
